Organism: Caenorhabditis elegans
Source: WormEnrichr
Each entry lists genes associated with a phenotype.

fcd-2, polq-1, fnci-1, brc-1, fncm-1, helq-1 (organism hypersensitive interstrand cross link agents WBPhenotype:0001796)
bre-3, rhy-1, bre-4, vhl-1, bre-1, bre-2, bre-5, egl-9 (pore forming toxin resistant WBPhenotype:0002060)
cam-1, mig-14, lin-17, egl-20, dpy-23, lin-44 (cell polarity reversed WBPhenotype:0000155)
sax-7, cam-1, cwn-2, dig-1, cfz-2, sax-3, vps-35 (nerve ring development variant WBPhenotype:0000883)
cat-1, cat-2, cat-3, cat-4, cat-5 (biogenic amine physiology variant WBPhenotype:0001518)
swm-1, itr-1, fer-6, cat-2, egl-8 (sperm transfer defective WBPhenotype:0000284)
gpc-1, pdl-1, C27H5.9, tdc-1, C27H5.10, odr-3, cat-4 (dwelling reduced WBPhenotype:0002318)
F49C12.12, ifo-1, hpo-34, F25H2.4, cav-1, lpin-1 (late endosome morphology variant WBPhenotype:0002091)
cup-1, tat-1, pqbp-1.1, cav-2, rme-8 (uptake by intestinal cell defective WBPhenotype:0001763)
dat-1, cca-1, egl-45, unc-2, egl-19 (cell physiology variant WBPhenotype:0000536)
glo-3, sur-7, glo-1, hizr-1, pgp-2, cdf-1, cdf-2 (zinc toxicity hypersensitive WBPhenotype:0001749)
cps-6, cnt-1, crn-1, cdl-1, ced-8 (cell corpse appearance delayed WBPhenotype:0010003)
nsy-1, tir-1, mdt-15, cdr-1, sek-1, pmk-1 (cadmium response variant WBPhenotype:0001653)
piki-1, ocrl-1, lst-4, dyn-1, ced-1, mtm-1 (phagosome sealing defective WBPhenotype:0002394)
ced-10, ced-2, ced-1, ced-6, ced-7, ced-5, hmr-1 (cytokinesis variant WBPhenotype:0002408)
ced-10, ced-2, daf-9, ced-5, daf-12, din-1 (distal tip cell reflex failure WBPhenotype:0000301)
ifa-1, eif-3.K, ced-3, lat-1, mpst-7 (somatic cell death variant WBPhenotype:0000965)
egl-1, ced-3, ced-4, hpr-17, ced-9 (induced cell death variant WBPhenotype:0001268)
egl-1, ced-3, ced-4, pmk-1, ced-9 (pathogen induced cell death reduced WBPhenotype:0001270)
psr-1, eff-1, ced-6, ced-7, nrf-5, ttr-52 (regenerative axonal fusion defective WBPhenotype:0002365)
tra-2, her-1, egl-1, C33D12.12, ceh-30, C33D12.11, ced-9, sel-10 (cell death sexually dimorphic increased WBPhenotype:0001220)
hsp-6, drp-1, ddp-1, tomm-7, immt-2, ced-9 (connected mitochondria WBPhenotype:0001402)
spo-11, ced-10, ina-1, unc-73, mig-2 (axon vesicle variant WBPhenotype:0000571)
tra-2, her-1, stu-2, ceh-10, polq-1, sel-10, fem-3 (male sexual development variant WBPhenotype:0001021)
lin-40, lin-13, dpy-30, ceh-10, polq-1, rtcb-1, sel-10, fem-3 (male morphology variant WBPhenotype:0001024)
ceh-18, fog-2, egg-3, daf-22, spe-8 (pheromone production variant WBPhenotype:0002381)
vha-17, nhr-67, eff-1, mab-5, ceh-20, vha-12, vha-1, egl-18 (cell fusion variant WBPhenotype:0000165)
C08F8.10, ceh-28, nhr-67, cgt-3, ceh-22, K03A11.8 (feeding inefficient WBPhenotype:0000778)
sel-9, nhr-25, tmed-10, gon-15, ceh-22, lin-12, gon-16, gon-14 (no anchor cell WBPhenotype:0002136)
unc-53, dpy-17, plr-1, unc-6, ceh-24, unc-51, mec-3 (neuronal outgrowth variant WBPhenotype:0000572)
tax-4, ceh-28, tph-1, K03A11.8, cha-1, tax-2, egl-4, ZK1290.18 (neuron function reduced WBPhenotype:0001042)
sti-1, C33D12.17, fln-1, ceh-31, rpn-10, nhr-6 (spermatheca development variant WBPhenotype:0001662)
emb-4, egl-20, ceh-34, let-381, ceh-51 (coelomocyte development variant WBPhenotype:0000852)
gcy-22, che-3, ceh-36, che-2, daf-11, osm-3, daf-25, tax-2 (aqueous positive chemotaxis defective WBPhenotype:0001441)
C28A5.12, let-502, mel-11, mom-1, ceh-43, C28A5.t2, unc-94 (early elongation arrest WBPhenotype:0000864)
vab-3, trp-4, lin-17, ztf-6, dopy-6, ceh-43, dopy-3 (dopaminergic fate atypical WBPhenotype:0001964)
itr-1, sod-2, gon-14, kqt-3, cha-1, inx-16, frh-1, flr-1 (defecation cycle variable length WBPhenotype:0000246)
che-1, gcy-22, kvs-2, che-7, lsy-6, F26D11.17, gcy-14, mdss-1 (lithium chemotaxis defective WBPhenotype:0001057)
che-1, gcy-22, kvs-2, lsy-6, gcy-6, mdss-1 (magnesium chemotaxis defective WBPhenotype:0001059)
che-1, tax-4, F36F2.1, odr-1, osm-3, tax-2 (sodium acetate chemotaxis defective WBPhenotype:0001442)

Collection: Phenotypes WormBase 2018
